ZNF446 (zinc finger protein 446)
Homo sapiens, ChEA3, GTEx co-expression library

Content: the 300 genes whose expression follows the factor's most closely across GTEx samples

Co-expressed genes (300):
ZNF324, ZNF7, WDR24, E4F1, EDC4, ZNF335, CIC, ZNF500, DDX51, ZNF517, CDAN1, GIGYF1, CACTIN, RNF25, TSC2, ZNF142, MAU2, USP20, ZNF687, NOP14-AS1, ACD, PCIF1, DOP1A, WBP1, NEURL4,
XAB2, RTEL1, ZNF34, PAXIP1-DT, ZNF653, DPH1, XRCC1, PRPF6, MC1R, RAD54L2, SUPT6H, UNKL, INTS11, DGCR8, NDUFA6-DT, PRKRIP1, SETD1A, DVL2, FZR1, BRD1, UBOX5, INO80B, PRR12, GPATCH1, FAM193A,
L3MBTL1, SKOR1, ZNF133, HINFP, KAT8, CHD8, GTF3C5, MORN1, EML5, TSPYL2, KAT5, IRF2BP1, ZNF596, THAP7, KDM4B, NISCH, ERCC3, LY6G5B, RNF139-DT, ZNF606, RAD51-AS1, CRAMP1, VPS33B, SZT2, ANAPC2,
ZC3H4, MTG2, CREBBP, CIRBP, ATG16L1, COG1, LTO1, ULK1, ZNF777, VPS11, ZNF250, ZNF414, TRIM39, ZSCAN25, CCDC183-AS1, CHERP, CROCCP3, ZNF439, CABIN1, RIC3, ZNF554, LRRC37B, MAP2K7, BRPF1, HPS4,
COQ8B, BCL9, MAPKBP1, BICRA, NCAPH2, HECTD4, IP6K1, SNAPC4, SNHG11, FBRSL1, ZNF747, CCDC57, STRIP1, STRCP1, SLC24A5, CCAR2, AKAP8L, ZNF793, MAML1, MCM3AP-AS1, EME2, ARFGAP2, PAXIP1, SPSB3, PRKCZ-AS1,
YES1, ZNF263, CENPT, RALA, SMPD4, C1orf35, CELSR3, ZNF483, ATG2B, POU2F1, PIDD1, TUBGCP6, CARMIL3, WDR33, PRRC2B, UBN2, FCSK, AMBRA1, ENDOV, LINC01772, ILKAP, SFI1, PICK1, ZNF337, SNRNP70,
ZNF512B, ZNF662, STK11IP, PHC1, CNOT3, ATP9B, ZNF333, WDR83, IQCC, PIP4P1, TCF25, WASH2P, GPN2, CAPN10-DT, RNF31, EXOC3, MAML3, ZNF767P, BRAT1, TMEM63C, ZFP41, ZNF346, MADD, PKD1, MGRN1,
GMEB2, PRANCR, NAPA, LAS1L, ESS2, PPP6R2, TSNARE1, XKR7, ZNF75A, LEMD2, RPRD2, RTL5, TEKTIP1, UBAP1L, MECP2, CEP95, NTN5, EP400, AFG3L1P, TAB1, NRF1, NUMA1, CEP295, KMT5C, TSC1,
ZNF324B, ZNF549, VPS39, UNK, MATCAP1, ZNF174, WFIKKN1, LINC00304, MAPK8IP3, ZNF398, SLC66A1, ZNF821, BRAF, NELFA, WDR19, KANSL1, LIN37, ZNF418, RXRB, SF3A2, ZSWIM8, L3MBTL2, PARP6, ZNF384, PTPN23,
STRC, ZSWIM8-AS1, ILF3-DT, ANKS3, ZNF497, ZNF48, ZNF282, SPEN, BRF1, SCAF1, ZNF789, C20orf204, KAT7, TRRAP, PRPF8, KCNAB3, PRR3, PRPF40B, MUTYH, POLR3A, FBXO31, STAG3L5P, TUBGCP2, KMT2D, ZNF441,
LINC00173, PRRT2, UPF1, PLEKHG5, USP21, ZNF502, GPRASP1, KCTD2, EXOSC10, CDK9, NAXD, TTC32, SLX4, BBS1, ZFYVE27, TMEM44, TRIM62, MAP3K12, NRN1L, AJM1, CATSPER2, PMS2P3, TSSK3, GPATCH8, TENM1,
ZNF783, KMT2A, GTF2F1, LRRC14, SRCAP, EXTL3-AS1, ING5, ZNF790-AS1, PRMT7, CPSF7, LINC01089, TMC2, EDC3, PLEKHD1, ICA1L, KDM4C, CLASRP, CCDC66, INTS15, PCBP3, ZNF740, PPIP5K1, SF1, CERS5, TRIM3
